negative regulation of iron ion import across plasma membrane
Sus scrofa, Gene Ontology annotations

Any process that stops, prevents or reduces the frequency, rate or extent of iron ions import across plasma membrane.

Identifier: GO:1904439
Parent terms: is a negative regulation of iron ion transmembrane transport; is a regulation of iron ion import across plasma membrane
Regulates: negatively regulates iron ion import across plasma membrane
Aspect: biological process
Evidence codes: IEA electronic annotation

Genes annotated directly (1):
- ISCU (iron-sulfur cluster assembly enzyme): involved in, IEA
